# emodin TTD 00007826

Organism: Homo sapiens
Source: Enrichr library DSigDB
Set type: genes related to a drug: targets, kinase assay hits, perturbation signatures and literature links
Resource: http://tanlab.ucdenver.edu/DSigDB/DSigDBv1.0/

Genes (36):
- AHR (aryl hydrocarbon receptor)
- ALDH1A1 (aldehyde dehydrogenase 1 family member A1)
- APEX1 (apurinic/apyrimidinic endodeoxyribonuclease 1)
- AR (androgen receptor)
- CASP3 (caspase 3)
- CBX1 (chromobox 1)
- CSNK2A1 (casein kinase 2 alpha 1)
- CXCL8 (C-X-C motif chemokine ligand 8)
- CYP19A1 (cytochrome P450 family 19 subfamily A member 1)
- CYP1A2 (cytochrome P450 family 1 subfamily A member 2)
- CYP2C19 (cytochrome P450 family 2 subfamily C member 19)
- CYP2C9 (cytochrome P450 family 2 subfamily C member 9)
- CYP2D6 (cytochrome P450 family 2 subfamily D member 6 (gene/pseudogene))
- CYP3A4 (cytochrome P450 family 3 subfamily A member 4)
- EHMT2 (euchromatic histone lysine methyltransferase 2)
- ESR1 (estrogen receptor 1)
- FEN1 (flap structure-specific endonuclease 1)
- KCNQ1 (potassium voltage-gated channel subfamily Q member 1)
- KDM4A (lysine demethylase 4A)
- MAPT (microtubule associated protein tau)
- MPHOSPH8 (M-phase phosphoprotein 8)
- NFE2L2 (NFE2 like bZIP transcription factor 2)
- NR1H4 (nuclear receptor subfamily 1 group H member 4)
- NR3C1 (nuclear receptor subfamily 3 group C member 1)
- PIK3CA (phosphatidylinositol-4,5-bisphosphate 3-kinase catalytic subunit alpha)
- PIM1 (Pim-1 proto-oncogene, serine/threonine kinase)
- PIM2 (Pim-2 proto-oncogene, serine/threonine kinase)
- PLA2G7 (phospholipase A2 group VII)
- POLB (DNA polymerase beta)
- PPARG (peroxisome proliferator activated receptor gamma)
- PTP4A3 (protein tyrosine phosphatase 4A3)
- SENP6 (SUMO specific peptidase 6)
- SENP7 (SUMO specific peptidase 7)
- SENP8 (SUMO peptidase family member, NEDD8 specific)
- TDP1 (tyrosyl-DNA phosphodiesterase 1)
- THPO (thrombopoietin)
